Organism: Mus musculus
Source: miEAA, miRTarBase mature

microRNAs (12):
mmu-miR-1b-5p, mmu-miR-297b-3p, mmu-miR-3076-5p, mmu-miR-466a-3p, mmu-miR-466b-3p, mmu-miR-466c-3p, mmu-miR-466d-3p, mmu-miR-466e-3p, mmu-miR-466m-3p, mmu-miR-466o-3p, mmu-miR-466p-3p, mmu-miR-467g

microRNA set: Plxna1
